Organism: Mus musculus
Source: miEAA, miRWalk GO mature

microRNAs (25):
mmu-let-7b-5p, mmu-miR-124-3p, mmu-miR-136-5p, mmu-miR-149-5p, mmu-miR-15a-5p, mmu-miR-17-5p, mmu-miR-181a-5p, mmu-miR-190a-5p, mmu-miR-19b-3p, mmu-miR-223-3p, mmu-miR-24-3p, mmu-miR-26a-5p, mmu-miR-301b-3p, mmu-miR-30a-5p, mmu-miR-30e-5p, mmu-miR-33-5p, mmu-miR-340-5p, mmu-miR-34b-5p, mmu-miR-362-5p, mmu-miR-425-5p, mmu-miR-541-5p, mmu-miR-665-3p, mmu-miR-758-3p, mmu-miR-7b-5p, mmu-miR-9-5p

microRNA set: GO0017111 nucleoside triphosphatase activity
